S-(hydroxymethyl)glutathione dehydrogenase (NAD+) activity
Macaca mulatta, Gene Ontology annotations

Catalysis of the reaction: S-(hydroxymethyl)glutathione + NAD+ = S-formylglutathione + NADH + H+.

Identifier: GO:0106322
Parent terms: is a S-(hydroxymethyl)glutathione dehydrogenase [NAD(P)+] activity
Aspect: molecular function
Evidence codes: IEA electronic annotation

Genes annotated directly (1):
- ADH5 (alcohol dehydrogenase 5 (class III), chi polypeptide): enables, IEA
